Organism: Mus musculus
Source: miEAA, NPInter mature

microRNAs (16):
- mmu-miR-106a-5p
- mmu-miR-106b-3p
- mmu-miR-1193-3p
- mmu-miR-155-5p
- mmu-miR-17-3p
- mmu-miR-20a-3p
- mmu-miR-20b-3p
- mmu-miR-376b-3p
- mmu-miR-493-3p
- mmu-miR-542-3p
- mmu-miR-582-3p
- mmu-miR-6383
- mmu-miR-654-3p
- mmu-miR-671-3p
- mmu-miR-676-3p
- mmu-miR-93-3p

microRNA set: Ap3d1
